Organism: Drosophila melanogaster
Source: FlyBase gene groups

Activins (ACT-TGF) (3):
- Actbeta (Activin-beta)
- myo (myoglianin)
- daw (dawdle)

Bone morphogenetic proteins (BMP-TGF) (4):
dpp, gbb, mav, scw

Gene group: Transforming growth factor-beta family (TGF)
Identifier: FBgg0001098
Parent terms: subgroup of Receptor ligands (RLIG)
Child terms with annotated genes: Activins (ACT-TGF) (3); Bone morphogenetic proteins (BMP-TGF) (4)
